Relations of Homo sapiens SNCB in curated interaction databases, through Pathway Commons

SNCB interacts with AKT1 (IntAct/BioGRID) [PMID 25640309]; APP (IntAct/BioGRID/HPRD) [PMID 9163350, 32814053]; ARMC1 (IntAct/BioGRID) [PMID 26186194, 28514442, 33961781]; CENPT (IntAct/HPRD) [PMID 16169070]; COPS3 (IntAct) [PMID 32814053]; DGUOK (IntAct/BioGRID) [PMID 26186194, 28514442, 33961781]; DNAAF2 (IntAct/BioGRID) [PMID 26186194, 28514442, 33961781]; GRK1 (BioGRID) [PMID 10852916]; GRK5 (BioGRID/HPRD) [PMID 10852916]; GRK6 (BioGRID) [PMID 10852916]; HSPA12A (BioGRID) [PMID 33961781]; HSPA1A (BioGRID) [PMID 19875982]; HSPA1B (BioGRID) [PMID 19875982]; HSPA7 (BioGRID) [PMID 19875982]; KIF20A (BioGRID) [PMID 31586073]; LNX1 (BioGRID) [PMID 22087225]; MAPT (IntAct) [PMID 35063084]; MORN4 (IntAct/BioGRID) [PMID 32296183, 32814053]; NUFIP1 (IntAct/BioGRID) [PMID 26186194, 28514442, 33961781]; PIAS1 (IntAct) [PMID 32814053]; PLK1 (BioGRID) [PMID 19889641]; PLK3 (BioGRID) [PMID 19889641]; RYBP (IntAct) [PMID 32814053]; SEPTIN4 (HPRD) [PMID 12695511]; SKIC8 (IntAct) [PMID 32814053].
SNCB interacts with SNCA (IntAct/BioGRID/HPRD) [PMID 11683992, 23630590, 32814053]; SNCAIP (IntAct) [PMID 10319874].